centriole
Xenopus tropicalis, Gene Ontology annotations

A cellular organelle, found close to the nucleus in many eukaryotic cells, consisting of a small cylinder with microtubular walls, 300-500 nm long and 150-250 nm in diameter. It contains nine short, parallel, peripheral microtubular fibrils, each fibril consisting of one complete microtubule fused to two incomplete microtubules. Cells usually have two centrioles, lying at right angles to each other. At division, each pair of centrioles generates another pair and the twin pairs form the pole of the mitotic spindle.

Identifier: GO:0005814
Parent terms: is a intracellular membraneless organelle; part of microtubule organizing center
Aspect: cellular component
Evidence codes: IBA biological aspect of ancestor; IEA electronic annotation; ISS sequence or structural similarity

Genes annotated directly (3):
- cep41 (centrosomal protein 41kDa): located in, ISS
- atxn10 (ataxin 10): located in, ISS
- cep78 (centrosomal protein 78kDa): is active in, ISS | located in, IEA

Genes annotated directly: located in, IEA | is active in, IBA (12):
cep63 spice1 LOC100497718 cep19 ccp110 hyls1 ppp1r35 cep162 LOC116410971 ift88 cep89 cep164

Genes annotated directly: located in, IEA (33):
- tsga10 (testis specific 10)
- dnm1 (dynamin 1)
- odf2 (outer dense fiber of sperm tails 2)
- herc2 (HECT and RLD domain containing E3 ubiquitin protein ligase 2)
- tubz1 (zeta tubulin)
- neurl4 (neuralized E3 ubiquitin protein ligase 4)
- poc5 (POC5 centriolar protein)
- saxo6 (stabilizer of axonemal microtubules 6)
- nubp2 (nucleotide binding protein 2)
- dzip1l (DAZ interacting zinc finger protein 1-like)
- cibar1 (CBY1 interacting BAR domain containing 1)
- cep104 (centrosomal protein 104kDa)
- magi2 (membrane associated guanylate kinase, WW and PDZ domain containing 2)
- cpap (centrosome assembly and centriole elongation protein)
- kif24 (kinesin family member 24)
- cep135 (centrosomal protein 135kDa)
- parp3 (poly(ADP-ribose) polymerase family member 3)
- cep55 (centrosomal protein 55kDa)
- dctn1 (dynactin subunit 1)
- ift20 (intraflagellar transport 20)
- dzip1 (DAZ interacting zinc finger protein 1)
- rock1 (Rho-associated, coiled-coil containing protein kinase 1)
- lrrcc1 (leucine rich repeat and coiled-coil centrosomal protein 1)
- rab34 (RAB34, member RAS oncogene family)
- agbl4 (AGBL carboxypeptidase 4)
- kif3a (kinesin family member 3A)
- ahi1 (Abelson helper integration site 1)
- ftcd (formimidoyltransferase cyclodeaminase)
- odf2l (outer dense fiber of sperm tails 2-like)
- dnm2 (dynamin 2)
- tubd1 (tubulin delta 1)
- stard9 (StAR related lipid transfer domain containing 9)
- cibar2 (CBY1 interacting BAR domain containing 2)

Genes annotated directly: located in, ISS; IEA (6):
- bccip (BRCA2 and CDKN1A interacting protein)
- ccnf (cyclin F)
- cep44 (centrosomal protein 44kDa)
- cfap20 (cilia and flagella associated protein 20)
- plk4 (polo like kinase 4)
- poc1b (POC1 centriolar protein B)

Genes annotated directly: located in, ISS; IEA | is active in, IBA (5):
agbl2, armc9, c2cd3, cep76, wdr90

Genes annotated directly: is active in, IBA (35):
- agbl3 (AGBL carboxypeptidase 3)
- alms1 (ALMS1, centrosome and basal body associated protein)
- c7h10orf90 (chromosome 7 C10orf90 homolog)
- ccdc57 (coiled-coil domain containing 57)
- ccdc68 (coiled-coil domain containing 68)
- ccdc92 (coiled-coil domain containing 92)
- cchcr1 (coiled-coil alpha-helical rod protein 1)
- cep128 (centrosomal protein 128kDa)
- cep295 (centrosomal protein 295)
- cep83 (centrosomal protein 83kDa)
- cep97 (centrosomal protein 97kDa)
- cetn2 (centrin 2)
- cetn4 (centrin 4)
- cntln (centlein)
- cntrob (centrobin, centriole duplication and spindle assembly protein)
- cplane2 (ciliogenesis and planar polarity effector 2)
- crocc (ciliary rootlet coiled-coil, rootletin)
- crocc2 (ciliary rootlet coiled-coil, rootletin family member 2)
- deup1 (deuterosome assembly protein 1)
- fbf1 (Fas (TNFRSF6) binding factor 1)
- ift52 (intraflagellar transport 52)
- KIAA0586 (KIAA0586)
- mphosph9 (M-phase phosphoprotein 9)
- nedd1 (NEDD1 gamma-tubulin ring complex targeting factor)
- nin (ninein)
- plk2 (polo-like kinase 2)
- poc1a (POC1 centriolar protein A)
- rttn (rotatin)
- sass6 (SAS-6 centriolar assembly protein)
- sass6l (spindle assembly 6 like)
- saxo2 (stabilizer of axonemal microtubules 2)
- sclt1 (sodium channel and clathrin linker 1)
- sdccag8 (serologically defined colon cancer antigen 8)
- tcp10l2 (t-complex 10 like 2)
- tuft1 (tuftelin 1)
